Organism: Homo sapiens
Source: Harmonizome dataset GO Biological Process Annotations
Set type: biological process
Association: gene-biological process associations from curated gene annotations
Measurement: association by literature curation

Genes (21):
- ADAM15 (ADAM metallopeptidase domain 15)
- BMP2 (bone morphogenetic protein 2)
- EFNA1 (ephrin A1)
- FGF8 (fibroblast growth factor 8)
- HAS2 (hyaluronan synthase 2)
- HEY1 (hes related family bHLH transcription factor with YRPW motif 1)
- HEY2 (hes related family bHLH transcription factor with YRPW motif 2)
- HEYL (hes related family bHLH transcription factor with YRPW motif like)
- MSX1 (msh homeobox 1)
- MSX2 (msh homeobox 2)
- NOTCH1 (notch receptor 1)
- OLFM1 (olfactomedin 1)
- RBPJ (recombination signal binding protein for immunoglobulin kappa J region)
- RTN4 (reticulon 4)
- SMAD4 (SMAD family member 4)
- SNAI2 (snail family transcriptional repressor 2)
- TGFB2 (transforming growth factor beta 2)
- TGFBR1 (transforming growth factor beta receptor 1)
- TGFBR3 (transforming growth factor beta receptor 3)
- WNT16 (Wnt family member 16)
- WNT2 (Wnt family member 2)

Gene set: cardiac epithelial to mesenchymal transition
A transition where a cardiac epithelial cell loses apical/basolateral polarity, severs intercellular adhesive junctions, degrades basement membrane components and becomes a migratory mesenchymal cell. (Gene Ontology, GO_0060317)
Link: http://amigo.geneontology.org/amigo/term/GO:0060317
